GO term: urease activity
Species: Pseudomonas aeruginosa PAO1
Database: Gene Ontology annotations
Description: Catalysis of the reaction: urea + 2 H2O + H+ = hydrogencarbonate + 2 NH4+.
Identifier: GO:0009039
Parent terms: is a hydrolase activity, acting on carbon-nitrogen (but not peptide) bonds, in linear amides
Aspect: molecular function
Evidence codes: IBA biological aspect of ancestor; IEA electronic annotation

Genes annotated directly (3):
- ureA (urease subunit gamma): enables, IEA
- ureB (urease subunit beta): enables, IEA; IBA
- ureC (urease subunit alpha): enables, IEA; IBA
